Organism: Homo sapiens
Source: Harmonizome dataset CCLE Cell Line Proteomics
Set type: cell line
Association: gene-cell line associations by differential expression of genes across cell lines
Measurement: protein expression by mass spectrometry

Genes (315):
AKT2 CDK2AP1 ARHGAP26 ACTR1B MOCS3 C1RL STX10 OTUD7A DNASE1L1 TTPAL WDSUB1 B3GLCT SCAI BCL2L1 MSANTD2 TEX2 EIF4G2 CEP68 TFDP1 ATG16L1 RSU1 MSL1 DERL2 NUB1 RPL37
CEP85 C2orf76 ENO2 MAP2K7 ZNF622 RPS4Y1 SLC39A10 TSLIG3C EEIG2 RAD23A KLF13 G3BP2 HYAL1 EPC2 PYM1 APC HDHD2 SF3B1 GLRX2 PHF20 STK16 ACBD6 PRR15 LUC7L3 MYH10
SEC31A ARHGAP39 DHRSX PFDN6 COBL FPGT SPRY2 TTK ENO1 ERO1A REEP6 ADO HMOX2 PHLDB1 SEPTIN5 RAD23B EIF2B5 GMEB1 VGLL4 RABIF GNB4 MIA2 ATF6B RBM15 ISYNA1
UGGT1 YAP1 KAT6A ITGA2 SFT2D3 PDCD7 VMA21 ACAD9 TDP1 PUF60 CD2BP2 TBC1D13 DNAJC13 ETV3 ZRSR2 ANXA8 NUDT2 RPS27A CCDC61 MAP1LC3A TKFC ZFTRAF1 NTHL1 SHKBP1 SLCO3A1
PDLIM4 RAPGEF2 MTA2 COL4A1 CBR1 NR2F2 SMG9 ATG4B LRRC47 FAM50B RAB28 VPS36 SACK1G NOL4L MXRA8 PA2G4 ARL6IP6 MOXD1 TOP1 RAB11FIP1 TMLHE TOMM40 SCEL LOXL3 SYNPO
GDI2 RAB14 ANKRD28 NR5A1 PALMD TFR2 RBM33 ZBTB2 CAMLG SASH1 ZGPAT PRCC GCC1 HERC1 GORASP1 TARS3 KLF12 ZNF598 APOBEC3D FHL1 PSG3 TCEAL3 RAB4A C1orf116 GLS
AUH RBM39 ATP6V1B1 PDCD10 TMF1 UQCRFS1 CUTA SLC37A2 PTS DKC1 FOXM1 PHKB PTPN2 FAM89B RBMXL1 TMA7 RUNX1 JMJD6 TFE3 POLR1H FADD IRF6 CTCF TRIP4 USP1
NSMCE4A TRIM72 MAPK1 CNPY3 PFN1 ZNF184 NID1 REPIN1 MCM3AP TOM1 CEP295 DCTN4 RP9 POGLUT3 TYK2 RABEP2 CSNK1A1 PSMA5 PHF3 ACAD11 HAUS1 SCN11A CEP89 AKAP1 RNF113A
TMPPE SEZ6L2 HOGA1 EFNA5 BICC1 CPLX2 BECN1 WEE1 SRSF7 MARCKSL1 NGDN SUPT6H RSRC2 IFIT3 ZNF91 CNBP RABGAP1L GRAMD1A PDHB RB1CC1 TBCEL PPP1R8 COX5A FBLIM1 RNF14
SEPTIN10 CCNDBP1 PLAA FAM32A CSNK1D CHP1 EEF1D RPLP2 GPATCH11 PSMD2 C5orf22 MPP3 TDRD7 NUP214 YARS2 RDX SBNO1 MUC13 QTRT1 TRIM21 EIF5A2 ALS2 C7orf25 CXCR4 MPDZ
PRDX3 RCOR2 GTPBP1 PRDM10 OS9 ARAP1 RWDD4 JAK3 PRICKLE4 TENT2 PDIA5 EXOSC10 PARD6G CHCHD5 FBXO28 GADD45GIP1 UPF3B NHLRC2 CNN2 AHCYL2 MAPKAP1 AP4M1 LSM14B THUMPD3 RPP25L
EZR GRSF1 DNAH3 PSMA3 FBXW7 AGPAT4 CEP57 TRIP13 RCN2 PRKAB2 SETDB1 RPL4 VAT1L AKT1S1 ARG2 LENG1 IVNS1ABP EPHA5 CAPG IPO7 CHEK2 MRPS6 MUC4 MANBA ABCA2
RYBP ECPAS C5orf15 VLDLR AKAP13 EXOSC2 MOB3A BICD2 SH2D2A EIF4A3 RBBP7 PHAX CFDP1 TLN2 CCDC126

Gene set: NCIH1437_LUNG
Lung Adenocarcinoma cell line (Cancer Cell Line Encyclopedia)
Link: https://depmap.org/portal/cell_line/NCIH1437_LUNG
